# PMC10243716__F2

Organism: Homo sapiens
Source: Harmonizome dataset PFOCR Pathway Figure Associations 2024
Set type: pathway
Association: protein-pathway associations extracted from figures in published literature
Measurement: association by literature curation

Ferroptosis as a vulnerability in cancer (Pathway Figure Optical Character Recognition, )

Genes (13):
- EGFR (epidermal growth factor receptor)
- NOX4 (NADPH oxidase 4)
- GPX4 (glutathione peroxidase 4)
- VHL (von Hippel-Lindau tumor suppressor)
- CDH1 (cadherin 1)
- GCH1 (GTP cyclohydrolase 1)
- HILPDA (hypoxia inducible lipid droplet associated)
- ACSL4 (acyl-CoA synthetase long chain family member 4)
- TFRC (transferrin receptor)
- ELOVL5 (ELOVL fatty acid elongase 5)
- NF2 (NF2, moesin-ezrin-radixin like (MERLIN) tumor suppressor)
- IDH1 (isocitrate dehydrogenase (NADP(+)) 1)
- DHODH (dihydroorotate dehydrogenase (quinone))

Study: PMC10243716
Link: https://pfocr.wikipathways.org/figures/PMC10243716__F2.html
